HIST1H3G
Homo sapiens, miEAA, miRTarBase mature

microRNAs (6):
- hsa-miR-5191
- hsa-miR-1261
- hsa-miR-382-5p
- hsa-miR-495-5p
- hsa-miR-7856-5p
- hsa-miR-34a-5p
